Organism: Danio rerio
Source: Alliance of Genome Resources disease annotations
Evidence codes: IEA electronic annotation

Associated genes (13):
- smyhc1 (slow myosin heavy chain 1): implicated via orthology, IEA based on MYH7 (Hsa), Mhc (Dme)
- myhz1.1 (myosin, heavy polypeptide 1.1, skeletal muscle): implicated via orthology, IEA based on Mhc (Dme)
- myhz1.1l (myosin, heavy polypeptide 1.1, like): implicated via orthology, IEA based on Mhc (Dme)
- myhb (myosin, heavy chain b): implicated via orthology, IEA based on Mhc (Dme)
- myh7 (myosin heavy chain 7): implicated via orthology, IEA based on MYH7 (Hsa), Mhc (Dme)
- myhz1.2 (myosin, heavy polypeptide 1.2, skeletal muscle): implicated via orthology, IEA based on Mhc (Dme)
- myhz2 (myosin, heavy polypeptide 2, fast muscle specific): implicated via orthology, IEA based on Mhc (Dme)
- myhc4 (myosin heavy chain 4): implicated via orthology, IEA based on Mhc (Dme)
- myhz1.3 (myosin, heavy polypeptide 1.3, skeletal muscle): implicated via orthology, IEA based on Mhc (Dme)
- smyhc3 (slow myosin heavy chain 3): implicated via orthology, IEA based on MYH7 (Hsa), Mhc (Dme)
- myh7l (myosin heavy chain 7-like): implicated via orthology, IEA based on MYH7 (Hsa), Mhc (Dme)
- myh6 (myosin, heavy chain 6, cardiac muscle, alpha): implicated via orthology, IEA based on Mhc (Dme)
- smyhc2 (slow myosin heavy chain 2): implicated via orthology, IEA based on MYH7 (Hsa), Mhc (Dme)

Disease: autosomal dominant hyaline body myopathy
A hyaline body myopathy that has material basis in heterozygous mutation in MYH7 on 14q11.2.
Identifier: DOID:0111269
Synonyms: autosomal dominant myosin storage congenital myopathy 7A; CMYO7A; CMYP7A; congenital myopathy 7A; MSMA; myopathy with lysis of type I myofibrils
Parent terms: is a autosomal dominant disease; is a scapuloperoneal myopathy; is a hyaline body myopathy
